Organism: Canis lupus familiaris
Source: Gene Ontology annotations
Aspect: biological process
Evidence codes: IBA biological aspect of ancestor; IEA electronic annotation

Genes annotated directly (1):
- LOC106559724 (cytosolic purine 5'-nucleotidase-like): involved in, IBA

Genes annotated directly: involved in, IEA (4):
GMPR2, GMPS, GUK1, LRGUK

Further genes annotated to more specific terms (14):
A0A8I3NBQ2 ADA ADSL APRT ATIC GART HPRT1 IMPDH1 IMPDH2 NT5C PFAS PPAT URAD XDH

GO term: GMP metabolic process
The chemical reactions and pathways involving GMP, guanosine monophosphate.
Identifier: GO:0046037
Synonyms: GMP metabolism
Parent terms: is a purine ribonucleotide metabolic process; is a purine ribonucleoside monophosphate metabolic process
Child terms with annotated genes: GMP biosynthetic process (12); GMP catabolic process (4)
